Compounds and their targets, Probes & Drugs
Organism: Homo sapiens
Each line gives the genes, then the name.

BCHE (biochemical pActivity 5.4); ACHE (biochemical pActivity 4.91) -> PD183163
BCHE (biochemical pActivity 5.41) -> PD185911
BCHE (biochemical pActivity 5.41); ACHE (biochemical pActivity 6.52) -> TAE-1
BCHE (biochemical pActivity 5.41); ACHE (covalent) -> PD135644
BCHE (biochemical pActivity 5.41); ACHE (covalent) -> PD135965
BCHE (biochemical pActivity 5.42) -> PD230203
BCHE (biochemical pActivity 5.42); ACHE (biochemical pActivity 4.8) -> LAWSARITOL
BCHE (biochemical pActivity 5.42); ACHE (biochemical pActivity 5.2) -> PMID29757691-Compound-7
BCHE (biochemical pActivity 5.43) -> Isosorbide-2-benzyl carbamate
BCHE (biochemical pActivity 5.43); ACHE (covalent) -> PD135942
BCHE (biochemical pActivity 5.45) -> PD182009
BCHE (biochemical pActivity 5.46); ACHE (biochemical pActivity 6.21); BACE1 (biochemical pActivity 5.52) -> PD241793
BCHE (biochemical pActivity 5.47) -> PD187477
BCHE (biochemical pActivity 5.47); ACHE (covalent) -> PD135655
BCHE (biochemical pActivity 5.48); ACHE (covalent) -> PD135666
BCHE (biochemical pActivity 5.5) -> VASICINE
BCHE (biochemical pActivity 5.5) -> PD184775
BCHE (biochemical pActivity 5.51) -> PD177877
BCHE (biochemical pActivity 5.52) -> PD187362
BCHE (biochemical pActivity 5.53) -> PD241569
BCHE (biochemical pActivity 5.54) -> PD188064
BCHE (biochemical pActivity 5.54); ACHE (biochemical pActivity 8.0) -> ETHYLPHENSERINE
BCHE (biochemical pActivity 5.55) -> PD187350
BCHE (biochemical pActivity 5.55); ACHE (covalent) -> PD135659
BCHE (biochemical pActivity 5.57); ACHE (covalent) -> PD135656
BCHE (biochemical pActivity 5.58) -> PD187528
BCHE (biochemical pActivity 5.58); ACHE (biochemical pActivity 4.86) -> (±)?-Peganine
BCHE (biochemical pActivity 5.58); ACHE (covalent) -> PD135945
BCHE (biochemical pActivity 5.6) -> PD185909
BCHE (biochemical pActivity 5.6); ACHE (covalent) -> PD135669
BCHE (biochemical pActivity 5.6); SKA (biochemical pActivity 4.33) -> ML126 Analog
BCHE (biochemical pActivity 5.62); ACHE (biochemical pActivity 4.61) -> PICLOXYDINE
BCHE (biochemical pActivity 5.62); ACHE (biochemical pActivity 6.06) -> HALOXYSTEROL B
BCHE (biochemical pActivity 5.64); ACHE (biochemical pActivity 4.88) -> PD180133
BCHE (biochemical pActivity 5.65) -> PD182260
BCHE (biochemical pActivity 5.65); ACHE (biochemical pActivity 6.13) -> Anticancer agent 129
BCHE (biochemical pActivity 5.67); FFP (biochemical pActivity 5.5); RORC (biochemical pActivity 4.45) -> E6 BERBAMINE
BCHE (biochemical pActivity 5.7); ACHE (biochemical pActivity 4.22) -> Deoxynojirimycin Tetrabenzyl Ether
BCHE (biochemical pActivity 5.7); ACHE (covalent) -> PD135665
BCHE (biochemical pActivity 5.71) -> HIRSUTINE
